Organism: Rattus norvegicus
Source: Gene Ontology annotations
Aspect: cellular component
Evidence codes: IDA direct assay; IEA electronic annotation; ISO sequence orthology

Genes annotated directly (4):
- Apaf1 (apoptotic peptidase activating factor 1): part of, IDA PMID:17483091; IDA (existence overlaps cellular response to norepinephrine stimulus; part of cardiac muscle cell) PMID:26265044; IEA; ISO
- Casp9 (caspase 9): part of, IEA; ISO
- Cycs (cytochrome c, somatic): part of, ISO
- Uaca (uveal autoantigen with coiled-coil domains and ankyrin repeats): part of, ISO

GO term: apoptosome
A multisubunit protein complex involved in the signaling phase of the apoptotic process. In mammals it is typically composed of seven Apaf-1 subunits bound to cytochrome c and caspase-9. A similar complex to promote apoptosis is formed from homologous gene products in other eukaryotic organisms.
Identifier: GO:0043293
Parent terms: is a protein-containing complex; part of cytosol
